Organism: Homo sapiens
Source: Harmonizome dataset DrugBank Drug Targets
Set type: drug
Association: protein-drug associations by manual literature curation
Measurement: association by literature curation

Genes (22):
- CACNA1C (calcium voltage-gated channel subunit alpha1 C)
- CYP2B6 (cytochrome P450 family 2 subfamily B member 6)
- CHRM5 (cholinergic receptor muscarinic 5)
- CHRM4 (cholinergic receptor muscarinic 4)
- CACNA1G (calcium voltage-gated channel subunit alpha1 G)
- HRH1 (histamine receptor H1)
- CACNA1S (calcium voltage-gated channel subunit alpha1 S)
- DRD1 (dopamine receptor D1)
- CACNA1I (calcium voltage-gated channel subunit alpha1 I)
- CACNA1D (calcium voltage-gated channel subunit alpha1 D)
- CACNA1H (calcium voltage-gated channel subunit alpha1 H)
- DRD5 (dopamine receptor D5)
- CYP2D6 (cytochrome P450 family 2 subfamily D member 6 (gene/pseudogene))
- DRD2 (dopamine receptor D2)
- CHRM2 (cholinergic receptor muscarinic 2)
- CHRM1 (cholinergic receptor muscarinic 1)
- CYP2A6 (cytochrome P450 family 2 subfamily A member 6)
- CYP1A2 (cytochrome P450 family 1 subfamily A member 2)
- CHRM3 (cholinergic receptor muscarinic 3)
- CACNA1F (calcium voltage-gated channel subunit alpha1 F)
- CYP1A1 (cytochrome P450 family 1 subfamily A member 1)
- CYP2C9 (cytochrome P450 family 2 subfamily C member 9)

Gene list: Cinnarizine
Link: http://www.drugbank.ca/drugs/DB00568
